Disease: autosomal dominant hypocalcemia 2
Species: Drosophila melanogaster
Database: Alliance of Genome Resources disease annotations
Description: An autosomal dominant hypocalcemia that has material basis in heterozygous mutation in the G protein subunit alpha 11 gene (GNA11) on chromosome 19p13.
Identifier: DOID:0090108
Synonyms: HYPOC2
Parent terms: is a autosomal dominant hypocalcemia
Evidence codes: IEA electronic annotation

Associated genes (3):
- Galphaq (G protein alpha subunit q): implicated via orthology, IEA based on GNA11 (Hsa), Gna11 (Mmu)
- CG17760 (uncharacterized protein): implicated via orthology, IEA based on GNA11 (Hsa), Gna11 (Mmu)
- CG30054 (uncharacterized protein): implicated via orthology, IEA based on GNA11 (Hsa), Gna11 (Mmu)
